# hexose:proton symporter activity

Organism: Arabidopsis thaliana
Source: Gene Ontology annotations
Aspect: molecular function
Evidence codes: IDA direct assay

Enables the transfer of a solute or solutes from one side of a membrane to the other according to the reaction: hexose(out) + H+(out) = hexose(in) + H+(in).

Genes annotated directly (2):
- AT3G19940 (Major facilitator superfamily protein): enables, IDA PMID:26893494
- MSS1 (Major facilitator superfamily protein): enables, IDA PMID:16616142

Identifier: GO:0009679
Synonyms: hexose:hydrogen symporter activity
Parent terms: is a carbohydrate:proton symporter activity; is a hexose transmembrane transporter activity
Child terms with annotated genes: D-glucose:proton symporter activity (2)
